Akodon subfuscus: curated Gene Ontology annotations
Source: UniProt-GOA
Evidence codes: ISS sequence or structural similarity

mitochondrial inner membrane (cellular component, GO:0005743)
- MT-CYB (Cytochrome b): located in, ISS
